odorant binding
Canis lupus familiaris, Gene Ontology annotations

Binding to an odorant, any substance capable of stimulating the sense of smell.

Identifier: GO:0005549
Parent terms: is a binding
Child terms with annotated genes: pheromone binding (9)
Aspect: molecular function
Evidence codes: IBA biological aspect of ancestor; IEA electronic annotation

Genes annotated directly (3):
- LOC481674 (allergen Fel d 4-like): enables, IBA; IEA
- CANF2 (minor allergen Can f 2): enables, IBA; IEA
- LOC482569 (olfactory receptor 1509): enables, IBA; IEA

Genes annotated directly: enables, IEA (4):
LOC100688842, LOC119863881, OR2C1, OR5AR1

Genes annotated directly: enables, IBA (18):
A0A8I3NW60, G3FJC0, LOC119879369, LOC488617, LOC607515, OR10AA2, OR10AA5, OR10J2, OR10J4, OR10K1, OR10K2, OR10T2, OR10Z1, OR13G1, OR1K1, OR2A25, OR6K8, OR6N2

Further genes annotated to more specific terms (9):
A0A8I3MTW4, A0A8I3MV34, A0A8I3MY79, A0A8I3MYW5, A0A8I3RS72, CANFAMV1R558, LOC106558245, LOC106560070, LOC119877769
